# autosomal recessive nonsyndromic hearing loss 6

Organism: Homo sapiens
Source: GenCC gene-disease validity submissions

Genes (1):
- TMIE (transmembrane inner ear): moderate (autosomal recessive, Ambry Genetics); strong (autosomal recessive, Labcorp Genetics (formerly Invitae)) PMID:249458 PMID:12140191; strong (autosomal recessive, PanelApp Australia) PMID:12140191 PMID:12145746

Identifier: MONDO:0010965
